GO0010569 regulation of double strand break repair via homologous recombination
Homo sapiens, miEAA, miRWalk GO mature

microRNAs (25):
- hsa-let-7b-5p
- hsa-miR-100-5p
- hsa-miR-106b-5p
- hsa-miR-1226-3p
- hsa-miR-1229-3p
- hsa-miR-130b-3p
- hsa-miR-149-5p
- hsa-miR-15b-5p
- hsa-miR-16-5p
- hsa-miR-186-5p
- hsa-miR-193b-3p
- hsa-miR-19b-3p
- hsa-miR-20a-5p
- hsa-miR-24-3p
- hsa-miR-27a-3p
- hsa-miR-320a-3p
- hsa-miR-424-5p
- hsa-miR-503-5p
- hsa-miR-590-3p
- hsa-miR-615-3p
- hsa-miR-9-5p
- hsa-miR-92a-3p
- hsa-miR-93-5p
- hsa-miR-98-5p
- hsa-miR-99b-5p
